Ticrynafen
Homo sapiens, DSigDB

Evidence: ChEMBL activity

Targets (3):
- CYP1A2 (cytochrome P450 family 1 subfamily A member 2)
- CYP2D6 (cytochrome P450 family 2 subfamily D member 6 (gene/pseudogene))
- CYP3A4 (cytochrome P450 family 3 subfamily A member 4)
